Organism: Homo sapiens
Source: Enrichr library DisGeNET
Set type: genes associated with a disease
Resource: https://www.disgenet.org

Genes (21):
- GATA3 (GATA binding protein 3)
- HLA-DPB1 (major histocompatibility complex, class II, DP beta 1)
- PVT1 (Pvt1 oncogene)
- IL2 (interleukin 2)
- UGT1A1 (UDP glucuronosyltransferase family 1 member A1)
- IL6 (interleukin 6)
- GSTP1 (glutathione S-transferase pi 1)
- PTPN1 (protein tyrosine phosphatase non-receptor type 1)
- IFNG (interferon gamma)
- REL (REL proto-oncogene, NF-kB subunit)
- PDLIM7 (PDZ and LIM domain 7)
- HTT (huntingtin)
- BCL2 (BCL2 apoptosis regulator)
- TNFAIP3 (TNF alpha induced protein 3)
- VDR (vitamin D receptor)
- TNFRSF8 (TNF receptor superfamily member 8)
- CSF3 (colony stimulating factor 3)
- CFLAR (CASP8 and FADD like apoptosis regulator)
- MTHFD2 (methylenetetrahydrofolate dehydrogenase (NADP+ dependent) 2, methenyltetrahydrofolate cyclohydrolase)
- NFKBIA (NFKB inhibitor alpha)
- IFNA2 (interferon alpha 2)

Gene list: Adult Hodgkin Lymphoma
